GeneRIF Biological Term Annotations
Organism: Homo sapiens
Source: Harmonizome
Statements describing functions of genes distilled from biomedical publications

formamidopyrimidines: ERCC6, NEIL1
hipscs: ID1, ID3
cd44srcintegrin: CD44, ITGB1, SRC
cdcs: CCL2, CCR2, MTOR, SIRPA
mir127: BCL6, JUN, MIR127, MIR433, MMP13, TGFB1
siteelements: XRCC5, XRCC6
breakthrough: AGTR1, BMP6, VEGFD, HLA-DQB1, MECP2, RELA
ccdc109a: MCUB, MCU
egfrher1erbb1: EGFR, ERBB2, ERBB3, PLAUR
axonglial: FGFR1, FGFR2
axonsreview: GJB1, NTS
egfr1: EGFR, RAB11FIP1, STAT3, TBP, TWIST1
substratelike: CASP3, CPA4, FBXW7
ironrefractory: EPO, HAMP, HJV, SLC11A2, TMPRSS6
egfrstat3: EGFR, MMP9, PLAUR, STAT3
impairmentazoospermia: BPY2, DAZ1
cdc42hs: CDC42, PAK3
frkrakgtkiykbsk: FRK, PTK6
cultureproduced: DNMT1, DNMT3B
egfrresistance: EGFR, MAP2K1, PIK3CA
mir24mirisc: MIR24-1, MYC, RPL11
mir4792: MIR137, MIR217, MIR363, MIR4792, MIR490
chlorideprotonexchanger: CLCN7, TCIRG1
hormonetriggered: POMC, SOX10
forminlike: FMNL2, FMNL3
nucleicytoplasm: CCND1, CTNNB1
macon: ACO2, TP53
liverperitoneal: CSF3, PTPRA, PTPRZ1
hormonespecific: CYP19A1, KLK10, KLK11, KLK3
mir328dependent: MIR328, PTPRJ
